# EPHA3

Organism: Homo sapiens
Source: Harmonizome dataset KEA Substrates of Kinases
Set type: kinase
Association: substrate-kinase associations from low-throughput or high-throughput phosphoproteomics data
Measurement: association by data aggregation

EPH receptor A3. This gene belongs to the ephrin receptor subfamily of the protein-tyrosine kinase family. EPH and EPH-related receptors have been implicated in mediating developmental events, particularly in the nervous system. Receptors in the EPH subfamily typically have a single kinase domain and an extracellular region containing a Cys-rich domain and 2 fibronectin type III repeats. The ephrin receptors are divided into 2 groups based on the similarity of their extracellular domain sequences and their affinities for binding ephrin-A and ephrin-B ligands. This gene encodes a protein that binds ephrin-A ligands. Two alternatively spliced transcript variants have been described for this gene. [provided by RefSeq, Jul 2008] (NCBI Entrez Gene Database, 2042)

Genes (3):
TP53 EPHA3 STAT3

Link: http://www.ncbi.nlm.nih.gov/gene/2042
